# SHREC complex

Organism: Candida albicans SC5314
Source: Gene Ontology annotations
Aspect: cellular component
Evidence codes: IEA electronic annotation

A histone deacetylase complex that contains a core of four proteins -- Clr1, Clr2, Clr3, and Mit1 in fission yeast -- and localizes to all heterochromatic regions in the genome as well as some euchromatic sites. The complex is involved in regulating nucleosome positioning to assemble higher-order chromatin structures.

Genes annotated directly (1):
- HDA1 (histone deacetylase): part of, IEA

Identifier: GO:0070824
Synonyms: Snf2/HDAC containing repressor complex; Snf2/Hdac repressive complex
Parent terms: is a NuRD complex
